Curated Gene Ontology annotations of one organism
Evidence codes: ISS sequence or structural similarity

mitochondrial inner membrane (cellular component, GO:0005743)
- MT-CYB (Cytochrome b): located in, ISS

Organism: Akodon affinis
